# ureter development

Organism: Bos taurus
Source: Gene Ontology annotations
Aspect: biological process
Evidence codes: IEA electronic annotation

The process whose specific outcome is the progression of the ureter over time, from its formation to the mature structure. The ureter is a muscular tube that transports urine from the kidney to the urinary bladder or from the Malpighian tubule to the hindgut.

Genes annotated directly (3):
- FOXF1 (forkhead box F1): involved in, IEA
- NPHP3 (nephrocystin 3): involved in, IEA
- SOX17 (SRY-box transcription factor 17): involved in, IEA

Further genes annotated to more specific terms (2):
BMP4, OSR1

Identifier: GO:0072189
Parent terms: is a tube development; is a animal organ development; part of renal system development
Child terms with annotated genes: ureter urothelium development (1); ureter morphogenesis (1)
